Organism: Xenopus tropicalis
Source: Alliance of Genome Resources disease annotations
Evidence codes: IEA electronic annotation

Associated genes (2):
- clu (clusterin): marker via orthology, IEA based on CLU (Hsa)
- epcam (epithelial cell adhesion molecule): implicated via orthology, IEA based on TACSTD2 (Hsa)

Disease: gelatinous drop-like corneal dystrophy
An epithelial and subepithelial dystrophy that is characterized by severe corneal amyloidosis leading to blindness and that has material basis in homozygous or compound heterozygous mutation in the TACSTD2 gene which encodes the monoclonal antibody-defined, tumor-associated antigen GA733-1, on chromosome 1p32.
Identifier: DOID:0060449
Synonyms: amyloid corneal dystrophy, Japanese type; CDGDL; Corneal amyloidosis; GDCD; GDLD; GELATINOUS DROPLIKE CORNEAL DYSTROPHY
Parent terms: is a autosomal recessive disease; is a epithelial and subepithelial dystrophy; is a lattice corneal dystrophy
